# developmental and epileptic encephalopathy 33

Organism: Xenopus laevis
Source: Alliance of Genome Resources disease annotations
Evidence codes: IEA electronic annotation

A developmental and epileptic encephalopathy characterized by onset in the first months of life of seizures and severe global developmental delay with impaired intellectual development and poor or absent speech that has material basis in heterozygous mutation in the EEF1A2 gene on chromosome 20q13.

Associated genes (2):
- eef1a2.S (eukaryotic translation elongation factor 1 alpha 2 S homeolog): implicated via orthology, IEA based on EEF1A2 (Hsa)
- eef1a2.L (eukaryotic translation elongation factor 1 alpha 2 L homeolog): implicated via orthology, IEA based on EEF1A2 (Hsa)

Identifier: DOID:0080463
Synonyms: DEE33; early infantile epileptic encephalopathy 33; EIEE33
Parent terms: is a early infantile epileptic encephalopathy; is a autosomal dominant disease; is a developmental and epileptic encephalopathy
